Organism: Homo sapiens
Source: ChIP-Atlas target genes
Method: ChIP-seq peaks within 1 kb of the transcription start site, averaged over public experiments; at most 1,000 genes are listed

Genes ranked by mean peak score (1000):
GPR146, EEIG1, TRIM74, SLC9B1, IGF2R, SLC25A18, PER3, MOCS2, SEC62, ZNF101, CDKL4, CLCC1, ATP8B3, SNX10, ADRM1, MAL2, PPIB, MRO, RBP4, ROGDI, CREM, HGD, TOP1, MTO1, ATP5MC1,
AKTIP, MAT1A, MKRN2, FAM76A, RCL1, SNX33, SF3A2, RGR, PLEKHJ1, RCAN2, FASTKD2, CAPS2, USP54, CCT5, TRIM50, RSU1, JDP2, FBH1, PSMB5, PPP1R15A, BLOC1S5, ZNF706, EVPLL, OCRL, MEIS1,
RMDN2, TRIM32, ASTN2, HDGF, CNPY2, CES1, CPB2, NR1D2, NKIRAS1, PITHD1, WDR46, PFDN6, STMP1, IRF2BP1, DDX19B, SDHAF1, BAZ1B, TMEM202, UAP1, CCDC171, AKAP19, TK1, KLHL7, SUMO2, BHLHE40,
AHNAK, LONRF3, LCN15, IFIT1, ZHX3, TICRR, CLGN, MIF4GD, ISCA1, PRKAB1, SLC7A6, ACSL5, ILRUN, ZNF181, SLC10A1, DLX1, EFR3A, TPK1, GM2A, TRMT112, NT5C2, AKR1C1, KNG1, WDR81, KIF11,
MRC2, NAA60, USP16, BAIAP2, ANKRD40, MKS1, H1-5, SLC7A6OS, PRMT7, TTC31, MIR1-1HG, CRYGC, ANO10, ABHD5, RPN2, MROH8, PER1, AGTPBP1, EXO5, MAP4, SNX12, CRLS1, MAMSTR, DHRS12, DGCR8,
FBXO3, IL27, FMO4, PDXP, TIMM13, F3, SLC15A2, SHANK2, OGFR, TNFSF4, AKR1C2, STK35, ADAMTSL2, LIN9, UBAP1, TEF, CLDN12, PLAAT5, RUFY3, SPAST, VNN3P, TFEB, PRODH2, ZNF81, ZCWPW2,
AZI2, ARNT, CHST10, PCNA, CDS2, UQCRB, IL1R1, FGD4, ARHGAP27, BLVRB, HIVEP2, SLC2A4RG, MRS2, SLC10A5, HMGN2, ABHD6, CCNT2, NR4A1, NCR3LG1, PATJ, PCNX4, LRMDA, NFKBIA, MCL1, HERPUD1,
KANSL1, OGDH, DAGLB, CAST, PIGF, CRIPT, MRPS15, THAP10, LRRC49, SIRT2, NFKBIB, SPIN1, PUS10, PEX13, FGL1, GZF1, PGAP2, ABCC6, SLC25A12, AGT, MOCS3, DPM1, CUEDC1, RNF19A, PDGFRL,
SNX21, EIF2B3, APOA5, MUSTN1, POGZ, MOSPD3, NQO2, EID1, ATG7, LGALSL, ETV4, PALMD, PDXK, RBM45, EBAG9, TANK, ADH5, FUT5, TMEM184B, EIF1, NRL, DDX42, CCDC47, PLCB1, HIBADH,
ATP2B2, RPS24, ATP6V0E1, NINJ1, SPATA7, MBNL1, PPARGC1A, NARS2, SUMO1, ATF2, NISCH, PLK4, MICA, CALCOCO2, PHLDB1, BMF, PHIP, RNF39, TRIM7, SLC16A3, PLK5, UBB, PNN, PLD1, HACD1,
PIGBOS1, PIGB, CTBP1, WBP2, ITFG2, PARVG, AHSG, CHAF1A, TM9SF3, IRF2, RRP12, H2AZ2, REX1BD, PCK2, NPAS4, FRMD8, POLQ, CHPT1, PANK1, LIN7C, POMZP3, SH3PXD2A, RPL31, NOL7, MMP2,
BOD1L1, SLC33A1, ETFDH, C4orf46, FNIP2, ADNP, ABCD4, FAM222B, BSN, MLXIP, COQ10B, SLC17A5, BRD10, EMSY, HSD17B7, ATXN7, ATAD2, LRP1B, HRG, SERTAD2, PRKN, PACRG, MRPL55, ALDH3A1, FILIP1L,
PCBP1, NDST3, PER2, AK4, DEPDC5, AIG1, AZIN2, TFB1M, MYBPHL, NR1I2, DNAJC12, ZBTB38, PEAK1, HMG20A, MTHFD1, HNRNPH1, ZBTB10, TLCD3B, IMPA1, ABCB4, RNF169, ELF2, SCO1, ADPRM, TNFSF10,
IDH1, TMED2, H3C10, CYCS, MECP2, SLF2, CCNB1IP1, SCOC, KPNA2, UGT2B7, SLPI, ORC2, SREBF1, CDKL5, NLRC4, TRMT44, ACOX3, LARP1, ATG10, TENT5C, ATMIN, HCAR3, ZFYVE9, PLK3, THAP12,
GVQW3, LYRM1, DCUN1D3, TAB2, RNF43, MRPS24, YIF1B, ARID1B, TMIGD3, ADORA3, SNAPC1, CRTC3, ALPK1, CSK, CCDC9, RALB, PKM, PGK1, OGFOD2, GNA12, ARID5B, HOXA5, ZNF638, SNX11, SCLT1,
C4orf33, IQSEC3, FBXO48, APLF, CSNK1G2, PRKAR1A, S100A16, MGST1, XKR7, PABPN1, TNRC18, KLHL12, MRPL34, ABHD8, GPANK1, CSNK2B, GPLD1, CD14, NOLC1, CD3D, CREB3L2, PIWIL2, NEK8, TRMT61B, TOPORS,
TZMP1, PARD6A, ACD, AMBRA1, SREBF2, TIMM44, PAF1, ZNF165, ATF6, ZBTB14, MACO1, ZNF641, TRPM2, HACL2, ATP9B, MET, FBXO33, CRKL, TAS1R1, NOL9, CPVL, CHN2, USP36, GET3, CAPN7,
ERP29, ANKRD40CL, GPRC5C, CDKL1, TSPAN6, SIAH1, VGLL4, TP53I3, NFX1, CFB, ANP32B, DNAJA2, TLNRD1, LRRTM3, SH2B3, TCEA2, BRCA1, FAAP20, ZBTB7A, PHYH, INPP4A, ENPP1, RORC, ZNF670, TSPAN7,
TOGARAM1, TTC23, LRRC28, AJUBA, CDK5RAP1, UNC93A, BZW2, DERA, TEX12, IVD, GLRA1, CPSF4L, AP5S1, PCGF5, ERCC5, MRPS30, COMMD1, CDC14B, FZD4, SCN8A, SSR3, HTR5A, POT1, CASC3, DDX5,
HOMER2, NUP35, CRNKL1, CFAP61, FAM110A, KIF13A, SUPV3L1, ZC3H6, ACACB, MRPL15, SLC5A6, ATRAID, GOLGA6L2, PARP2, FGG, ARSG, PLPPR2, CELSR3, LSM14A, TINAGL1, RAD23B, RPL13A, CYP4V2, BLTP3A, ZNFX1,
HGSNAT, SCN1A, MED30, RFX1, PPP2R2D, MTRNR2L2, MEX3C, ENSA, NFIL3, CENPC, CARD9, NECAP1, SMIM19, SLC20A2, TSPAN31, SLC7A2, OPLAH, AGBL2, GOLGA5, ARL15, GPR137, CEP131, CALCRL, ATF3, COX18,
SLC23A1, UGT2B10, TRIB1, SEPTIN2, HDLBP, SLC29A1, NBR1, ATP23, NAMPT, MBIP, RC3H2, PTPN21, TNFSF13, PACSIN2, LRRC23, ZNF460, CFAP299, USP42, TMEM126B, DLG2, H4C12, GOT1, HAPSTR1, TMEM37, TRUB1,
ARMH2, ETV5, GPX3, MED7, RIPK2, PYCR1, LSM12, ZNF573, SUPT20H, CHMP2A, PCYT1B, ZNF420, POFUT1, PLAGL2, ITGA9, H3C3, THOC3, ANGPTL1, DNM2, ZHX2, TFB2M, CNST, ANKRD9, TRPC4AP, FBXO32,
EXOC3L4, SELENOP, PLA2G4C, RPL24, KNL1, PICALM, JTB, ORMDL3, OSGIN1, LMNB1, PLD3, HCAR2, C19orf47, PTP4A1, RFPL2, THRA, RRN3, OSER1, NEDD4L, IARS1, ANGEL2, URB1, ACOX2, NKRF, SPATA1,
GNG5, SENP8, PPIG, ZBED11, ZFP91, SELENBP1, SIK3, RABIF, LOX, ARID3A, HPX, PTHLH, PC, MYO18A, ECI2, PEBP1, TBCCD1, DNAJB11, EP300, ANGPTL5, ZNF626, RANGAP1, ECHDC1, DENND4A, RPL23,
INHBE, UGT2B15, RAPGEF2, EPHA10, SARNP, ORMDL2, AHCTF1, ZNF529, ZNF382, ZEB1, L1CAM, RPL39, ARHGAP45, PPP1CC, PIP4K2B, LIMA1, IGFBPL1, TRMT11, DDX59, ASXL2, LYPLA1, IL6R, AFG2B, GATM, ALDH7A1,
REEP6, PCSK4, RPS20, HOATZ, BTG4, SRSF3, PKP2, COL21A1, LZTS3, MICU1, ADGRG3, ACAT2, INPP5B, MIOX, PHF20, CENPM, PDE4D, RNF145, SMARCD2, SLC5A11, SWSAP1, PLA2G2A, HNRNPF, CLRN2, CCL15,
RHOT1, GSPT1, CREB5, FSD1L, SKP2, F11, TARBP2, MAP3K12, UBE2L5, CDK11A, CYSTM1, AVPI1, SP100, ZC3H12C, NOS2, SERPINF1, GRB2, GSTO1, CYP3A5, ICE1, CTPS1, CFLAR, MTHFD1L, DHRS2, FRY,
MED17, JMJD1C, RABGAP1L, DDX39B, CSF3R, SEMA4G, C11orf52, CDKN2D, BMPR1B, PTGDS, SMIM38, CDC42, EIF4A1, PSMD12, POU4F1, COQ5, RALGDS, NR1I3, NR1D1, VWA3B, NCAPH2, LMF2, DNAJC2, SAMD4A, MAPK4,
TPPP, FAM181A, ACADM, NARS1, LMO7, MKNK2, NAPEPLD, EXOC6B, CRELD1, SMAP2, BKGD, MYD88, NDST1, MATR3, PHF19, JAML, BCL6, IFT88, SNRPC, ANGPTL8, EEF2, BAZ2B, SRXN1, SAA2-SAA4, SAA2,
ZDHHC6, VTI1A, WDR74, TRIM8, HBZ, SERPINE2, LOC100421372, HSPA14, CDNF, ZNF687, SSBP4, PGM1, RIOK3, TAGLN3, HIPK3, BTG1, ATG2A, PTPRU, VPS45, TMEM234, EIF3I, LARS1, BRD4, ZNF680, UBA6,
PRCC, PIK3C2A, GHITM, PRNP, TRMT10A, MTTP, CCNG2, DSE, MPV17, SST, TSPYL1, MIDEAS, ZNHIT2, METTL9, MAPK8IP2, KIAA0232, MREG, ZNF486, PIN4, ANKH, GAB1, KAAG1, TRAPPC6A, BLOC1S3, KIFC1,
SGTA, MYH10, IQCB1, EAF2, VNN2, FAM20B, PCK1, EZR, PEBP4, TM4SF4, ACSM4, COQ7, TFRC, NPAS1, FLRT3, DHRS7B, KHDRBS3, ILF2, HINT2, GORASP2, TAF1D, ZNF596, RRAS, MBD2, DHRS4L2,
CEP68, ZFP37, ZNF230, NFE2L2, WHR1, DXO, C16orf89, FCF1, AREL1, SMU1, INTS9, HMBOX1, ZNF839, CASZ1, NCOA7, MFF, MORN2, DHX57, YARS2, KRTAP3-1, SSR2, DMTN, CXCL2, CASP9, NEU1,
TMEM140, UFSP1, ECPAS, ATXN1L, ATP2C1, SHC4, HCAR1, BANP, MTRNR2L8, ENPP3, DDB2, LRRC8B, CST5, STAT1, CASK, PLEKHH3, CUL1, SAG, NIBAN2, ACBD6, P4HA3, GNPDA2, SCRT1, ZNF234, UNC13D,
VPS13A, RAB37, SEMA4B, HAND1, RPRD2, CISD1, SLC39A1, SLC12A4, CREB3L4, PRRC2A, BIRC6, CACYBP, CWC22, ABCA7, NDUFB6, VSNL1, NRIP1, CYREN, STAT3, SKIDA1, UGT2A3, PRAME, EPB41, ARHGAP22, CALHM4,
SLC35D1, PFDN2, NIT1, RASSF9, ENG, SPTSSA, RNF38, CTDSP2, TNR, SLC60A2, NAA80, HYAL3, GLG1, ADRA1A, EEF1E1, ARMC8, CDC34, ZNF14, FAM131A, CRIM1, ZNF484, ADAR, PRKRA, LSM5, MEF2A,
RNF7, IST1, TMEM237, RAB33B, KAT7, H2BC15, H2AC15, AGPAT1, POLR1F, SYNGR1, RSL24D1, HNRNPA3, FOXA2, N4BP2L1, ZSCAN31, BRD1, EFNA1, PAG1, HIC2, NSUN4, CCDC146, TMEM116, SPAG1, MOGS, STK11IP,
SLC36A4, PALS1, TBC1D13, NDUFB4, IPMK, ESRRA, NMT1, DCAKD, SULT2A1, LMTK1, AKR1C4, TOMM20, PFN2, SF3B5, DESI2, RFXAP, EDEM2, SKA1, SPTAN1, PPARG, CYB5B, NEU2, GMCL1, KNTC1, TMEM14C,
LCLAT1, MXI1, CLEC18C, SPRY4, MGST2, CFAP97D1, ELL, CLSTN1, EPHX2, PHC3, FKBP9, DENND5A, ZNF518A, TJP2, MST1, SYN3, GGACT, SNAP25, USP22, NCKAP1, JARID2, ZNF91, NHP2, HDAC4, APOA1

Factor: HLF (HLF transcription factor, PAR bZIP family member)
